# osteoporosis-pseudoglioma syndrome

Organism: Mus musculus
Source: Rat Genome Database disease ontology annotations
Evidence codes: IAGP association of genotype and phenotype; ISO sequence orthology

A syndrome characterized by congenital or infancy-onset blindness, very low bone mass, decreased trabecular bone volume, severe juvenile-onset osteoporosis and spontaneous fractures, pseudoglioma, microphthalmia that has material basis in homozygous or compound heterozygous mutation in the LRP5 gene on chromosome 11q13.

Genes annotated directly (1):
- Lrp5 (low density lipoprotein receptor-related protein 5): IAGP from MouseDO; ISO from OMIM; ISO from ClinVar PMID:11719191; 3 more

Identifier: DOID:0060849
Synonyms: ocular form of osteogenesis imperfecta; OPPG; OPS; osteogenesis imperfecta, ocular form; osteoporosis with pseudoglioma; pseudoglioma with bone fragility
Parent terms: is a autosomal recessive disease; is a osteogenesis imperfecta; is a syndrome
